skin sarcoidosis
Homo sapiens, Harmonizome dataset DISEASES Text-mining Gene-Disease Association Evidence Scores

Set type: disease
Association: gene-disease associations from automated text-mining of biomedical literature
Measurement: association by text-mining

Genes (27):
- YIPF4 (Yip1 domain family member 4)
- ACE (angiotensin I converting enzyme)
- TNFRSF1B (TNF receptor superfamily member 1B)
- LAMP3 (lysosome associated membrane protein 3)
- DCD (dermcidin)
- CD83 (CD83 molecule)
- SERPINA2 (serpin family A member 2 (gene/pseudogene))
- ADK (adenosine kinase)
- AQP5 (aquaporin 5)
- FSCN3 (fascin actin-bundling protein 3)
- FSCN2 (fascin actin-bundling protein 2, retinal)
- TNF (tumor necrosis factor)
- KLF10 (KLF transcription factor 10)
- FSCN1 (fascin actin-bundling protein 1)
- CD4 (CD4 molecule)
- MECOM (MDS1 and EVI1 complex locus)
- C3 (complement C3)
- GLI1 (GLI family zinc finger 1)
- CMA1 (chymase 1)
- IL2 (interleukin 2)
- CD68 (CD68 molecule)
- NELFCD (negative elongation factor complex member C/D)
- SELL (selectin L)
- MS4A2 (membrane spanning 4-domains A2)
- IFNA1 (interferon alpha 1)
- CABIN1 (calcineurin binding protein 1)
- ACTB (actin beta)
